# mouse aging upregulated agemap

Organism: Homo sapiens
Source: Enrichr library Enrichr Users Contributed Lists 2020
Set type: gene lists contributed by users
Resource: https://maayanlab.cloud/Enrichr

Genes (56):
GLRA2, SLC40A1, HERC3, PARD3, ARHGAP18, PIGC, ANKRD6, TIMP3, HDC, MGAT2, LUC7L3, COG2, ARNT2, ARFGAP3, SPP1, DAZAP1, PCDHGA12, OPA1, SLC5A10, NR1H2, SLC7A8, RBBP5, CTSD, TXNDC5, SLC16A1,
NSMAF, NDUFS7, KCNAB3, SLC39A4, ZNRF2, IFITM2, UBE3B, OPLAH, L3MBTL2, SRRM2, MSH6, PDHB, IGHM, AP3B1, COG8, DNAJA2, VAMP8, B3GALT5, PTPN14, MCM6, NCOA1, GGPS1, SHCBP1, RPS6KB1, PEX3,
TMEM171, ZMYND19, F11R, FAM53B, HADHA, IFITM3
